Organism: Homo sapiens
Source: TFLink, small- and large-scale evidence (part 2 of 3)

Targets, continued:
GTPBP8, GTSE1, GTSF1, GUCD1, GUF1, GUK1, GULP1, GUSB, GVQW3, GXYLT1, GXYLT2, GYG1, GYPC, GYPE, GYS1, GZF1, H1-10, H1-2, H1-3, H1-4, H1-5, H2AC1, H2AC11, H2AC12, H2AC14,
H2AC18, H2AC20, H2AC21, H2AC25, H2AC4, H2AC6, H2AC7, H2AJ, H2AX, H2AZ1, H2AZ2, H2BC1, H2BC11, H2BC12, H2BC13, H2BC14, H2BC15, H2BC17, H2BC18, H2BC21, H2BC26, H2BC3, H2BC4, H2BC5, H2BC9,
H2BK1, H3-3A, H3C1, H3C15, H4C1, H6PD, HABP4, HACD2, HACD3, HACD4, HACE1, HACL1, HACL2, HADH, HADHA, HADHB, HAGH, HAGHL, HAND2, HAPSTR1, HARBI1, HARS1, HARS2, HASPIN, HAT1,
HAUS1, HAUS2, HAUS3, HAUS4, HAUS5, HAUS6, HAUS7, HAUS8, HAVCR2, HAX1, HBA1, HBD, HBE1, HBG1, HBG2, HBP1, HBQ1, HBS1L, HCCS, HCFC1, HCFC1R1, HCFC2, HCLS1, HCST, HDAC1,
HDAC10, HDAC11, HDAC2, HDAC3, HDAC4, HDAC5, HDAC6, HDAC7, HDAC8, HDDC2, HDDC3, HDGF, HDGFL2, HDGFL3, HDHD2, HDHD3, HDIP1, HDLBP, HEATR1, HEATR5A, HEATR5B, HEATR6, HEBP1, HEBP2, HECTD1,
HECTD2, HECTD3, HECTD4, HECW2, HEG1, HELB, HELLS, HELQ, HELZ, HELZ2, HEMK1, HEMK2, HENMT1, HEPH, HERC1, HERC3, HERC4, HERPUD1, HERPUD2, HES1, HES4, HES6, HES7, HESX1, HEXA,
HEXD, HEXIM1, HEXIM2, HEY1, HFM1, HGD, HGH1, HGS, HGSNAT, HHEX, HIBADH, HIBCH, HIC1, HID1, HIF1A, HIF1AN, HIGD1A, HIGD2A, HIGD2B, HIKESHI, HILPDA, HINFP, HINT1, HINT2, HINT3,
HIP1, HIPK1, HIPK2, HIPK3, HIRA, HIRIP3, HIVEP1, HIVEP3, HJURP, HJV, HK1, HK2, HLA-A, HLA-B, HLA-C, HLA-DMA, HLA-DMB, HLA-DOA, HLA-DPA1, HLA-DPB1, HLA-DQA1, HLA-DRA, HLA-DRB1, HLA-DRB5, HLA-F,
HLCS, HLTF, HLX, HM13, HMBOX1, HMBS, HMCES, HMG20A, HMG20B, HMGA1, HMGB1, HMGB2, HMGB3, HMGCL, HMGCR, HMGCS1, HMGN1, HMGN2, HMGN3, HMGN4, HMGN5, HMGXB3, HMGXB4, HMMR, HMOX1,
HMOX2, HMSD, HMX3, HNRNPA0, HNRNPA1, HNRNPA2B1, HNRNPA3, HNRNPAB, HNRNPC, HNRNPD, HNRNPDL, HNRNPF, HNRNPH1, HNRNPH2, HNRNPH3, HNRNPK, HNRNPL, HNRNPLL, HNRNPM, HNRNPR, HNRNPU, HNRNPUL1, HNRNPUL2, HNRNPUL2-BSCL2, HOMER1,
HOMER2, HOMEZ, HOOK2, HOOK3, HOXA2, HOXB2, HOXB3, HOXB4, HOXB6, HOXB9, HOXC9, HP1BP3, HPCAL1, HPDL, HPF1, HPGD, HPN, HPRT1, HPS1, HPS3, HPS4, HPS5, HPS6, HRAS, HRC,
HRCT1, HRH1, HROB, HS1BP3, HS2ST1, HS3ST3A1, HS3ST3B1, HSBP1, HSCB, HSD11B1L, HSD17B10, HSD17B11, HSD17B12, HSD17B4, HSD17B6, HSD17B7, HSD17B8, HSDL1, HSDL2, HSF1, HSF2, HSF2BP, HSF4, HSH2D, HSP90AA1,
HSP90AB1, HSP90B1, HSPA13, HSPA14, HSPA1A, HSPA1B, HSPA1L, HSPA4, HSPA4L, HSPA5, HSPA8, HSPA9, HSPB1, HSPB6, HSPB9, HSPBAP1, HSPBP1, HSPD1, HSPE1, HSPE1-MOB4, HSPG2, HSPH1, HTATIP2, HTATSF1, HTD2,
HTRA2, HTT, HUS1, HUWE1, HYAL1, HYAL3, HYCC1, HYCC2, HYI, HYLS1, HYOU1, HYPK, IARS1, IARS2, IBA57, IBTK, ICAM2, ICAM3, ICAM4, ICAM5, ICE1, ICE2, ICMT, ID1, ID2,
ID3, ID4, IDE, IDH1, IDH2, IDH3A, IDH3B, IDH3G, IDI1, IDNK, IDUA, IER2, IER3, IER3IP1, IER5, IER5L, IFFO1, IFI16, IFI27L1, IFI30, IFI35, IFI44, IFIH1, IFITM1, IFITM10,
IFITM2, IFITM3, IFNAR1, IFNAR2, IFNGR1, IFNGR2, IFRD1, IFRD2, IFT122, IFT140, IFT172, IFT20, IFT22, IFT25, IFT46, IFT52, IFT56, IFT57, IFT70A, IFT70B, IFT74, IFT80, IFT88, IGBP1, IGDCC4,
IGF1, IGF1R, IGF2BP1, IGF2BP2, IGF2BP3, IGF2R, IGFBP4, IGFBP6, IGFBP7, IGFLR1, IGHA1, IGHD3-10, IGHD5-12, IGHJ4, IGHJ5, IGHJ6, IGHMBP2, IGHV3-21, IGLC2, IGLC3, IGLJ3, IGLV2-23, IGLV2-33, IGLV3-22, IGLV4-69,
IK, IKBIP, IKBKB, IKBKE, IKBKG, IKZF2, IKZF3, IKZF4, IKZF5, IL10RA, IL10RB, IL11, IL11RA, IL12RB1, IL13RA1, IL17RA, IL17RC, IL18, IL1A, IL1R1, IL1RN, IL21R, IL23A, IL23R, IL27RA,
IL2RB, IL2RG, IL4I1, IL5, IL5RA, IL6ST, ILF2, ILF3, ILK, ILKAP, ILRUN, IMMP1L, IMMP2L, IMMT, IMP3, IMP4, IMPA1, IMPA2, IMPACT, IMPDH1, IMPDH2, INAFM1, INAFM2, INCA1, INCENP,
ING1, ING2, ING3, ING4, ING5, INHBE, INIP, INKA1, INKA2, INO80, INO80B, INO80B-WBP1, INO80C, INO80D, INO80E, INPP4A, INPP5A, INPP5B, INPP5D, INPP5E, INPP5F, INPP5K, INPPL1, INSIG1, INSIG2,
INSR, INTS1, INTS10, INTS11, INTS12, INTS13, INTS14, INTS15, INTS2, INTS3, INTS4, INTS5, INTS6, INTS6L, INTS7, INTS8, INTS9, INVS, IP6K1, IP6K2, IPMK, IPO11, IPO13, IPO5, IPO7,
IPO8, IPO9, IPPK, IQANK1, IQCB1, IQCC, IQCE, IQCH, IQCK, IQCN, IQGAP1, IQGAP2, IQGAP3, IQSEC1, IQUB, IRAG2, IRAK1, IRAK1BP1, IRAK4, IREB2, IRF1, IRF2, IRF2BP1, IRF2BP2, IRF2BPL,
IRF3, IRF4, IRF5, IRF6, IRF7, IRF8, IRF9, IRGQ, IRS2, IRX5, ISCA1, ISCA2, ISCU, ISG15, ISG20, ISG20L2, ISL2, ISLR2, ISOC1, ISOC2, IST1, ISY1, ISYNA1, ITCH, ITFG1,
ITFG2, ITGA11, ITGA2B, ITGA4, ITGA5, ITGA7, ITGAE, ITGAL, ITGAV, ITGB1, ITGB1BP1, ITGB1BP2, ITGB3BP, ITGB5, ITGB7, ITK, ITM2A, ITM2B, ITM2C, ITPA, ITPK1, ITPKA, ITPKC, ITPR1, ITPR2,
ITPRID2, ITPRIP, ITPRIPL1, ITSN1, ITSN2, IVNS1ABP, IWS1, IZUMO1, IZUMO4, JADE1, JADE2, JAG1, JAGN1, JAK1, JAK2, JAM3, JARID2, JCHAIN, JDP2, JKAMP, JMJD1C, JMJD4, JMJD6, JMJD7, JMJD8,
JMY, JOSD1, JOSD2, JPT1, JPT2, JRK, JRKL, JSRP1, JTB, JUN, JUNB, JUND, JUP, KANK1, KANK2, KANSL1, KANSL1L, KANSL2, KANSL3, KANTR, KARS1, KASH5, KAT14, KAT2A, KAT2B,
KAT5, KAT6A, KAT7, KAT8, KATNA1, KATNAL1, KATNAL2, KATNB1, KATNBL1, KATNIP, KAZALD1, KAZN, KBTBD2, KBTBD3, KBTBD4, KBTBD6, KBTBD7, KBTBD8, KCMF1, KCNAB2, KCNAB3, KCNC3, KCNG1, KCNH2, KCNH5,
KCNJ6, KCNK1, KCNK5, KCNN3, KCNN4, KCTD10, KCTD11, KCTD13, KCTD15, KCTD16, KCTD18, KCTD2, KCTD20, KCTD3, KCTD5, KCTD7, KCTD9, KDELR1, KDELR2, KDELR3, KDM1A, KDM1B, KDM2A, KDM2B, KDM3A,
KDM3B, KDM4A, KDM4B, KDM4C, KDM4D, KDM5A, KDM5B, KDM5C, KDM6A, KDM6B, KDM7A, KDM8, KDSR, KEAP1, KGD4, KHDC1, KHDC4, KHDRBS1, KHK, KHNYN, KHSRP, KIAA0319L, KIAA0513, KIAA0586, KIAA0753,
KIAA0825, KIAA0930, KIAA1143, KIAA1191, KIAA1328, KIAA1586, KIAA1614, KIAA1755, KIAA1958, KIAA2012, KIAA2013, KICS2, KIDINS220, KIF11, KIF13A, KIF13B, KIF14, KIF15, KIF16B, KIF18A, KIF18B, KIF1B, KIF1C, KIF20A, KIF20B,
KIF21A, KIF21B, KIF22, KIF23, KIF27, KIF2A, KIF2C, KIF3B, KIF4A, KIF5A, KIF5B, KIF7, KIF9, KIFAP3, KIFBP, KIFC1, KIFC2, KIN, KISS1R, KIZ, KLC1, KLC2, KLC4, KLF1, KLF10,
KLF13, KLF15, KLF16, KLF3, KLF4, KLF6, KLF7, KLHDC1, KLHDC10, KLHDC2, KLHDC3, KLHDC4, KLHL11, KLHL12, KLHL17, KLHL18, KLHL2, KLHL20, KLHL21, KLHL22, KLHL23, KLHL24, KLHL26, KLHL27, KLHL28,
KLHL32, KLHL36, KLHL38, KLHL42, KLHL5, KLHL6, KLHL7, KLHL8, KLHL9, KLK13, KLK2, KLK8, KLLN, KLRG1, KMT2A, KMT2B, KMT2C, KMT2D, KMT2E, KMT5A, KMT5B, KMT5C, KNL1, KNOP1, KNSTRN,
KNTC1, KPNA1, KPNA2, KPNA3, KPNA4, KPNA5, KPNA6, KPNB1, KPTN, KRABD1, KRABD2, KRABD3, KRABD4, KRABD5, KRAS, KRCC1, KREMEN2, KRI1, KRIT1, KRR1, KRT10, KRT10-AS1, KRT18, KRT19, KRT79,
KRT8, KRT80, KRTAP2-3, KRTAP2-4, KRTCAP2, KSR1, KTI12, KXD1, KYAT1, KYAT3, L2HGDH, L3HYPDH, L3MBTL1, L3MBTL2, LACC1, LACTB, LACTB2, LAGE3, LAMA2, LAMA5, LAMC1, LAMP1, LAMP2, LAMTOR1, LAMTOR2,
LAMTOR3, LAMTOR4, LAMTOR5, LANCL1, LANCL2, LAP3, LAPTM4A, LAPTM4B, LAPTM5, LARGE1, LARP1B, LARP4, LARP4B, LARP7, LARS1, LARS2, LAS1L, LASP1, LAT2, LATS1, LATS2, LAX1, LAYN, LBH, LBHD1,
LBR, LBX2, LCA5, LCA5L, LCAT, LCK, LCLAT1, LCMT1, LCMT2, LCNL1, LCOR, LCORL, LCP1, LCP2, LDAF1, LDAH, LDB1, LDHA, LDHB, LDLR, LDLRAD4, LDLRAP1, LEF1, LEKR1, LEMD1,
LEMD2, LEMD3, LENG1, LENG8, LEO1, LEPR, LEPROT, LEPROTL1, LETM1, LETM2, LETMD1, LFNG, LGALS1, LGALS8, LGALS9, LGMN, LGR4, LHB, LHPP, LHX6, LIAS, LIAT1, LIG1, LIG3, LIG4,
LILRA2, LILRB1, LIMA1, LIMCH1, LIMD1, LIMK1, LIMK2, LIMS1, LIN28B, LIN52, LIN54, LIN7B, LIN7C, LIN9, LINC02693, LINC03040, LINS1, LIPC, LIPT1, LIPT2, LIX1L, LLPH, LMAN1, LMAN2, LMAN2L,
LMBR1, LMBR1L, LMBRD1, LMBRD2, LMF1, LMF2, LMLN, LMNA, LMNB1, LMNB2, LMNTD2, LMO2, LMO4, LMO7, LMTK2, LNP1, LNPEP, LNPK, LNX1, LNX2, LOC102724594, LOC112694756, LOC645967, LOC730098, LONP1,
LONP2, LONRF1, LONRF3, LOX, LOXL3, LPAR2, LPAR5, LPCAT1, LPCAT2, LPCAT3, LPCAT4, LPGAT1, LPIN1, LPIN2, LPIN3, LPP, LPXN, LRATD1, LRBA, LRCH1, LRCH3, LRCH4, LRFN4, LRG1, LRIF1,
LRIG2, LRP10, LRP11, LRP12, LRP2BP, LRP3, LRP5, LRP5L, LRP6, LRP8, LRPAP1, LRPPRC, LRR1, LRRC14, LRRC2, LRRC20, LRRC23, LRRC24, LRRC27, LRRC28, LRRC37A3, LRRC37B, LRRC4, LRRC40, LRRC41,
LRRC42, LRRC45, LRRC46, LRRC47, LRRC56, LRRC57, LRRC58, LRRC59, LRRC61, LRRC75B, LRRC8A, LRRC8B, LRRC8D, LRRC8E, LRRCC1, LRRFIP2, LRRIQ3, LRRK1, LRSAM1, LRTOMT, LRWD1, LSG1, LSM1, LSM10, LSM11,
LSM12, LSM14A, LSM14B, LSM2, LSM3, LSM4, LSM5, LSM6, LSM7, LSM8, LSP1, LSR, LSS, LTAP1, LTB4R, LTBP1, LTBP3, LTBP4, LTBR, LTK, LTN1, LTO1, LTV1, LUC7L, LUC7L2,
LUC7L3, LUZP1, LXN, LY6E, LY6G5B, LY6G6C, LY75, LY86, LYAR, LYL1, LYN, LYPD4, LYPD5, LYPLA1, LYPLA2, LYPLAL1, LYRM1, LYRM2, LYRM4, LYRM7, LYSET, LYSMD1, LYSMD2, LYSMD3, LYST,
LYZ, LZIC, LZTFL1, LZTR1, LZTS2, LZTS3, M6PR, MACC1, MACF1, MACIR, MACO1, MACROD1, MACROH2A1, MAD1L1, MAD2L1, MAD2L1BP, MAD2L2, MADCAM1, MADD, MAEA, MAF1, MAFA, MAFF, MAFG, MAFK,
MAGEA1, MAGEA12, MAGEB1, MAGEB2, MAGEC1, MAGEC2, MAGEF1, MAGEH1, MAGI1, MAGI3, MAGOH, MAGOHB, MAGT1, MAIP1, MAJIN, MAK, MAK16, MALSU1, MALT1, MAMDC4, MAML1, MAML3, MAMSTR, MAN1A1, MAN1A2,
MAN1B1, MAN2A1, MAN2A2, MAN2B2, MAN2C1, MANBA, MANBAL, MANEA, MANF, MANSC1, MAP1A, MAP1B, MAP1LC3B, MAP1S, MAP2K1, MAP2K2, MAP2K3, MAP2K4, MAP2K5, MAP2K7, MAP3K1, MAP3K11, MAP3K12, MAP3K13, MAP3K14,
MAP3K2, MAP3K20, MAP3K3, MAP3K4, MAP3K5, MAP3K6, MAP3K7, MAP3K8, MAP4, MAP4K1, MAP4K3, MAP4K5, MAP7D1, MAP7D3, MAPDA, MAPK1, MAPK10, MAPK13, MAPK14, MAPK1IP1L, MAPK3, MAPK6, MAPK7, MAPK8, MAPK8IP3,
MAPK9, MAPKAP1, MAPKAPK2, MAPKAPK3, MAPKAPK5, MAPRE1, MAPRE2, MAPRE3, MAPT, MARCHF3, MARCHF4, MARCHF5, MARCHF6, MARCHF7, MARCHF8, MARCKS, MARCKSL1, MARF1, MARK2, MARK3, MARK4, MARS1, MARS2, MARVELD1, MASP2,
MAST2, MAST4, MASTL, MAT2A, MAT2B, MATCAP1, MATCAP2, MATN1, MATR3, MAU2, MAVS, MAX, MAZ, MBD1, MBD2, MBD3, MBD3L1, MBD4, MBD5, MBD6, MBIP, MBLAC1, MBLAC2, MBNL1, MBNL2,
MBOAT1, MBOAT2, MBOAT7, MBTD1, MBTPS1, MBTPS2, MCAM, MCAT, MCC, MCCC1, MCCC2, MCEE, MCF2L, MCF2L2, MCFD2, MCL1, MCM10, MCM2, MCM3, MCM3AP, MCM4, MCM5, MCM6, MCM7, MCM8,
MCM9, MCMBP, MCOLN1, MCOLN2, MCPH1, MCRIP1, MCRIP2, MCRS1, MCTP1, MCTS1, MCU, MCUB, MCUR1, MDC1, MDFIC, MDGA1, MDH1, MDH1B, MDH2, MDK, MDM2, MDM4, MDN1, MDP1, ME1,
ME2, MEA1, MEAF6, MEAK7, MECOM, MECP2, MECR, MED1, MED10, MED11, MED12, MED13, MED13L, MED14, MED15, MED16, MED17, MED18, MED19, MED20, MED21, MED22, MED23, MED24, MED25,
MED26, MED27, MED28, MED29, MED30, MED31, MED4, MED6, MED7, MED8, MED9, MEDAG, MEF2A, MEF2B, MEF2C, MEF2D, MEGF8, MEGF9, MEI1, MEIG1, MEIOSIN, MEIS1, MEIS2, MELK, MELTF,
MEMO1, MEN1, MEPCE, MESD, METAP1, METAP1D, METAP2, METRNL, METTL1, METTL13, METTL14, METTL15, METTL16, METTL17, METTL18, METTL21A, METTL22, METTL23, METTL25, METTL25B, METTL26, METTL27, METTL2A, METTL2B, METTL3,
METTL4, METTL5, METTL6, METTL8, METTL9, MEX3A, MEX3B, MEX3C, MEX3D, MFAP1, MFAP3, MFAP4, MFF, MFGE8, MFHAS1, MFN1, MFN2, MFSD1, MFSD11, MFSD12, MFSD2A, MFSD2B, MFSD6, MFSD6L, MFSD8,
MGAT1, MGAT2, MGAT4A, MGAT4B, MGAT5, MGLL, MGME1, MGRN1, MGST1, MGST2, MGST3, MIA2, MIA3, MIB1, MIB2, MICAL1, MICAL2, MICAL3, MICALL1, MICALL2, MICB, MICOS10, MICOS10-NBL1, MICOS13, MICU1,
MICU2, MICU3, MID1IP1, MIDEAS, MIDN, MIEF1, MIEF2, MIEN1, MIER1, MIER2, MIER3, MIF, MIF4GD, MIGA1, MIGA2, MIIP, MILR1, MIMS1, MIMS2, MINDY1, MINDY2, MINDY3, MINDY4, MINK1, MINPP1,
MIOS, MIP, MIPEP, MIPOL1, MIS12, MIS18A, MIS18BP1, MISFA, MISO1, MITD1, MIX23, MKI67, MKKS, MKLN1, MKNK1, MKNK2, MKRN1, MKRN2, MKRN3, MLC1, MLEC, MLF1, MLF2, MLH1, MLH3,
MLKL, MLLT1, MLLT10, MLLT11, MLLT3, MLLT6, MLST8, MLX, MLXIP, MLXIPL, MLYCD, MMAB, MMACHC, MMADHC, MMGT1, MMP11, MMP15, MMP17, MMP2, MMP24OS, MMS19, MMS22L, MMUT, MNAT1, MND1,
MNDA, MNMIP1, MNS1, MNT, MNX1, MOAP1, MOB1A, MOB1B, MOB3A, MOB3B, MOB4, MOCOS, MOCS1, MOCS2, MOCS3, MOGS, MON1A, MON1B, MON2, MORC2, MORC3, MORF4L1, MORF4L2, MORN1, MORN2,
MORN4, MORN5, MOSMO, MOSPD1, MOSPD2, MOSPD3, MPC1, MPC2, MPDU1, MPG, MPHOSPH10, MPHOSPH6, MPHOSPH8, MPHOSPH9, MPI, MPLKIP, MPND, MPP1, MPP3, MPPE1, MPST, MPV17, MPV17L2, MPZ, MPZL1,
MR1, MRAS, MRC2, MRE11, MRFAP1, MRFAP1L1, MRGBP, MRI1, MRM1, MRM2, MRM3, MRNIP, MROH1, MROH8, MRPL1, MRPL10, MRPL11, MRPL12, MRPL13, MRPL14, MRPL15, MRPL16, MRPL17, MRPL18, MRPL19,
MRPL2, MRPL20, MRPL21, MRPL22, MRPL24, MRPL27, MRPL3, MRPL30, MRPL32, MRPL33, MRPL34, MRPL35, MRPL36, MRPL38, MRPL39, MRPL4, MRPL40, MRPL42, MRPL43, MRPL44, MRPL45, MRPL46, MRPL47, MRPL48, MRPL49,
MRPL50, MRPL51, MRPL52, MRPL53, MRPL54, MRPL55, MRPL57, MRPL58, MRPL9, MRPS10, MRPS11, MRPS12, MRPS14, MRPS15, MRPS16, MRPS17, MRPS18A, MRPS18B, MRPS18C, MRPS2, MRPS21, MRPS22, MRPS23, MRPS24, MRPS25,
MRPS26, MRPS27, MRPS28, MRPS30, MRPS31, MRPS33, MRPS34, MRPS35, MRPS6, MRPS7, MRPS9, MRRF, MRS2, MRTFA, MRTFB, MRTO4, MS4A1, MS4A13, MSANTD2, MSANTD3, MSANTD4, MSC, MSH2, MSH3, MSH4,
MSH5, MSH6, MSL1, MSL2, MSL3, MSMO1, MSMP, MSN, MSRB1, MSRB2, MSRB3, MST1, MST1R, MSTO1, MSX1, MT-CO1, MT-ND4, MT1X, MT2A, MTA1, MTA2, MTA3, MTBP, MTCH1, MTCH2,
MTCL2, MTCP1, MTDH, MTERF1, MTERF2, MTERF3, MTERF4, MTF1, MTF2, MTFMT, MTFP1, MTFR1, MTFR1L, MTFR2, MTG1, MTG2, MTHFD1, MTHFD1L, MTHFD2, MTHFD2L, MTHFR, MTHFS, MTHFSD, MTIF2, MTIF3,
MTLN, MTM1, MTMR1, MTMR10, MTMR12, MTMR14, MTMR2, MTMR3, MTMR4, MTMR8, MTMR9, MTNAP1, MTO1, MTOR, MTPN, MTR, MTRES1, MTREX, MTRF1, MTRF1L, MTRFR, MTRR, MTSS1, MTSS2, MTTP,
MTX1, MTX2, MTX3, MUC1, MUL1, MUS81, MUTYH, MVB12A, MVD, MVK, MVP, MX1, MXD1, MXD3, MXD4, MXI1, MXRA7, MYADM, MYB, MYBBP1A, MYBL1, MYBL2, MYBPC2, MYC, MYCBP,
MYCBP2, MYCL, MYD88, MYDGF, MYEOV, MYG1, MYH10, MYH9, MYL11, MYL12A, MYL12B, MYL3, MYL5, MYL6, MYL6B, MYLIP, MYNN, MYO16, MYO18A, MYO18B, MYO19, MYO1D, MYO1E, MYO1G, MYO5B,
MYO6, MYO9A, MYO9B, MYOM2, MYOM3, MYPOP, MYRF, MYSM1, MZB1, MZF1, MZT1, MZT2A, MZT2B, N4BP1, N4BP2, N4BP2L1, N4BP2L2, N4BP3, NAA10, NAA11, NAA15, NAA16, NAA20, NAA25, NAA30,
NAA35, NAA38, NAA40, NAA50, NAA60, NAA80, NAALADL2, NAB1, NAB2, NABP1, NABP2, NACA, NACC1, NACC2, NADK2, NADSYN1, NAE1, NAF1, NAGA, NAGK, NAGLU, NAGPA, NAIF1, NALF1, NAMPT,
NANOS3, NANP, NANS, NAP1L1, NAP1L2, NAP1L4, NAP1L5, NAPA, NAPB, NAPEPLD, NAPG, NAPRT, NARF, NARS1, NARS2, NASP, NAT1, NAT10, NAT14, NAT9, NAV2, NAXD, NAXE, NBAS, NBEAL1,
NBEAL2, NBL1, NBN, NBPF1, NBPF11, NBPF12, NBPF26, NBR1, NCAPD2, NCAPD3, NCAPG, NCAPG2, NCAPH, NCAPH2, NCBP1, NCBP2, NCBP2AS2, NCBP3, NCDN, NCEH1, NCK1, NCK2, NCKAP1, NCKAP1L, NCKAP5L,
NCKIPSD, NCLN, NCOA1, NCOA2, NCOA3, NCOA4, NCOA5, NCOA6, NCOA7, NCOR1, NCOR2, NCR1, NCR3LG1, NCSTN, NDC80, NDE1, NDEL1, NDFIP1, NDFIP2, NDOR1, NDRG1, NDRG2, NDRG3, NDST1, NDST2,
NDUFA10, NDUFA11, NDUFA12, NDUFA13, NDUFA2, NDUFA3, NDUFA5, NDUFA6, NDUFA7, NDUFA8, NDUFA9, NDUFAB1, NDUFAF1, NDUFAF2, NDUFAF3, NDUFAF4, NDUFAF5, NDUFAF6, NDUFAF7, NDUFAF8, NDUFB1, NDUFB10, NDUFB11, NDUFB2, NDUFB3,
NDUFB4, NDUFB5, NDUFB6, NDUFB7, NDUFB8, NDUFB9, NDUFC1, NDUFC2, NDUFC2-KCTD14, NDUFS1, NDUFS2, NDUFS3, NDUFS4, NDUFS5, NDUFS6, NDUFS7, NDUFS8, NDUFV1, NDUFV2, NDUFV3, NEBL, NECAB3, NECAP1, NECAP2, NECTIN2,
NEDD1, NEDD4, NEDD4L, NEDD8, NEDD8-MDP1, NEDD9, NEFH, NEIL2, NEIL3, NEK1, NEK11, NEK2, NEK3, NEK4, NEK7, NEK8, NEK9, NELFA, NELFB, NELFCD, NELFE, NEMF, NEMP1, NEMP2, NENF,
NET1, NEU1, NEU3, NEURL2, NEURL4, NF1, NF2, NFAT5, NFATC1, NFATC2, NFATC2IP, NFATC3, NFATC4, NFE2, NFE2L1, NFE2L2, NFE2L3, NFIA, NFIC, NFIL3, NFKB1, NFKBIA, NFKBIB, NFKBID, NFKBIE,
NFKBIL1, NFKBIZ, NFRKB, NFS1, NFU1, NFX1, NFXL1, NFYA, NFYB, NFYC, NGDN, NGLY1, NGRN, NHEJ1, NHERF1, NHERF2, NHLRC2, NHLRC3, NIBAN1, NIBAN2, NICN1, NICOL1, NIF3L1, NIFK, NIN,
NINL, NIP7, NIPA1, NIPA2, NIPAL1, NIPAL3, NIPBL, NIPSNAP1, NIPSNAP2, NIPSNAP3A, NIPSNAP3B, NISCH, NIT1, NIT2, NKAIN4, NKAP, NKAPD1, NKIRAS1, NKIRAS2, NKRF, NKTR, NLE1, NLGN2, NLK, NLN,
NLRP1, NLRP6, NMD3, NME1, NME2, NME3, NME4, NME6, NME7, NMNAT1, NMNAT3, NMRAL1, NMRK1, NMT1, NMT2, NMU, NNMT, NNT, NOA1, NOAZFP, NOB1, NOC2L, NOC3L, NOC4L, NOCT,
NOD1, NOL10, NOL11, NOL12, NOL4L, NOL6, NOL7, NOL8, NOL9, NOLC1, NOM1, NONO, NOP10, NOP14, NOP16, NOP2, NOP53, NOP56, NOP58, NOP9, NOPCHAP1, NOS3, NOSIP, NOTCH1, NOTUM,
NOXA1, NOXO1, NPAS1, NPAT, NPC1, NPC2, NPDC1, NPFFR2, NPHP1, NPHP3, NPHP4, NPIPB2, NPL, NPLOC4, NPM1, NPM3, NPRL2, NPRL3, NPTN, NPTXR, NPW, NQO1, NQO2, NR1D1, NR1D2,
NR1H2, NR1H3, NR2C1, NR2C2, NR2C2AP, NR2F2, NR2F6, NR3C1, NR4A1, NR4A2, NR4A3, NR6A1, NRARP, NRAS, NRBF2, NRBP1, NRBP2, NRDC, NRDE2, NREP, NRF1, NRIP1, NRIP3, NRL, NRP1,
NRP2, NRROS, NRSN2, NRTN, NSA2, NSD1, NSD2, NSD3, NSDHL, NSFL1C, NSL1, NSMAF, NSMCE1, NSMCE2, NSMCE3, NSMCE4A, NSMF, NSRP1, NSUN2, NSUN3, NSUN4, NSUN5, NSUN6, NT5C, NT5C2,
NT5C3A, NT5C3B, NT5DC1, NT5DC2, NT5DC3, NT5M, NTAQ1, NTHL1, NTMT1, NTNG2, NTPCR, NTRK1, NUAK2, NUB1, NUBP1, NUBP2, NUBPL, NUCB1, NUCB2, NUCKS1, NUCLEOLIN, NUDC, NUDCD1, NUDCD2, NUDCD3,
NUDT1, NUDT12, NUDT13, NUDT15, NUDT16, NUDT16L1, NUDT17, NUDT18, NUDT19, NUDT2, NUDT21, NUDT22, NUDT3, NUDT4, NUDT4B, NUDT5, NUDT6, NUDT7, NUDT8, NUDT9, NUF2, NUFIP1, NUFIP2, NUMA1, NUMB,
NUMBL, NUP107, NUP133, NUP153, NUP155, NUP160, NUP188, NUP205, NUP210, NUP210L, NUP214, NUP35, NUP37, NUP42, NUP43, NUP50, NUP54, NUP58, NUP62, NUP62CL, NUP85, NUP88, NUP93, NUP98, NUPR1,
NUS1, NUSAP1, NUTF2, NUTM1, NVL, NXF1, NXT1, NXT2, OARD1, OAS2, OAT, OAZ1, OAZ2, OAZ3, OBI1, OBSCN-AS1, OBSL1, OCEL1, OCIAD1, OCRL, ODAD1, ODAD3, ODAD4, ODC1, ODF2,
ODR4, OFD1, OGA, OGDH, OGFOD1, OGFOD2, OGFOD3, OGFR, OGG1, OGT, OIP5, OLA1, OMA1, OPA1, OPA3, OPLAH, OPN3, OR13J1, OR51B5, OR51I2, OR52D1, ORAI1, ORAI3, ORC1, ORC2,
ORC3, ORC4, ORC5, ORC6, ORMDL1, ORMDL2, ORMDL3, OS9, OSBP, OSBP2, OSBPL11, OSBPL2, OSBPL3, OSBPL5, OSBPL6, OSBPL7, OSBPL8, OSBPL9, OSCAR, OSCP1, OSER1, OSGEP, OSGEPL1, OSGIN2, OSMR,
OSR2, OST4, OSTC, OSTF1, OSTM1, OTUB1, OTUD1, OTUD3, OTUD4, OTUD5, OTUD6B, OTUD7B, OTULIN, OTX1, OVCA2, OXA1L, OXCT1, OXLD1, OXNAD1, OXR1, OXSM, OXSR1, P2RX1, P2RX4, P2RX6,
P2RY1, P2RY10, P2RY11, P2RY8, P3H1, P3H2, P3H3, P4HA1, P4HA2, P4HB, P4HTM, PA2G4, PAAF1, PAAT, PABIR1, PABIR2, PABIR3, PABPC1, PABPC1L, PABPC4, PABPN1, PACC1, PACRG, PACRGL, PACS1,
PACSIN2, PADI2, PAF1, PAFAH1B1, PAFAH1B2, PAFAH2, PAG1, PAGE5, PAGR1, PAICS, PAIP1, PAIP2, PAIP2B, PAK1, PAK1IP1, PAK2, PAK4, PALB2, PALM2AKAP2, PALS1, PALS2, PAM, PAM16, PAN2, PAN3,
PANK1, PANK2, PANK3, PANK4, PANX1, PANX2, PAOX, PAPOLA, PAPOLG, PAPSS1, PAQR3, PAQR4, PAQR6, PAQR9, PARD6A, PARD6B, PARG, PARK7, PARL, PARN, PARP1, PARP11, PARP12, PARP14, PARP15,
PARP16, PARP2, PARP3, PARP4, PARP6, PARP9, PARPBP, PARS2, PARVA, PARVB, PASK, PATL1, PATL2, PATZ1, PAWR, PAX5, PAX8, PAX9, PAXBP1, PAXIP1, PAXX, PBDC1, PBK, PBLD, PBRM1,
PBX1, PBX2, PC, PCBD2, PCBP1, PCBP2, PCBP4, PCCA, PCCB, PCDH12, PCDH7, PCDH9, PCED1B, PCF11, PCGF1, PCGF2, PCGF3, PCGF5, PCGF6, PCID2, PCIF1, PCK1, PCK2, PCLAF, PCM1,
PCMT1, PCMTD1, PCMTD2, PCNA, PCNP, PCNT, PCNX1, PCNX3, PCNX4, PCOLCE2, PCSK4, PCSK7, PCSK9, PCTP, PCYOX1, PCYOX1L, PCYT1A, PCYT2, PDAP1, PDCD10, PDCD11, PDCD2, PDCD2L, PDCD4, PDCD5,
PDCD6, PDCD6IP, PDCD7, PDCL, PDCL3, PDE11A, PDE12, PDE1B, PDE3B, PDE4A, PDE4C, PDE4D, PDE6D, PDE6G, PDE7A, PDE8A, PDF, PDGFRB, PDHA1, PDHB, PDHX, PDIA3, PDIA4, PDIA5, PDIA6,
PDIK1L, PDLIM1, PDLIM5, PDLIM7, PDP2, PDPK1, PDPR, PDRG1, PDS5A, PDS5B, PDSS1, PDSS2, PDXDC1, PDXK, PDXP, PDZD11, PDZD8, PEA15, PEAK1, PEBP1, PECR, PEDS1, PEDS1-UBE2V1, PEF1, PEG10,
PELI1, PELP1, PEMT, PEPD, PER1, PES1, PET100, PET117, PEX1, PEX10, PEX11B, PEX12, PEX13, PEX14, PEX16, PEX19, PEX2, PEX26, PEX3, PEX39, PEX6, PEX7, PFAS, PFDN1, PFDN2,
PFDN4, PFDN5, PFDN6, PFKFB1, PFKFB2, PFKFB3, PFKFB4, PFKL, PFKM, PFKP, PFN1, PFN4, PGAM1, PGAM2, PGAM5, PGAP1, PGAP2, PGAP3, PGAP4, PGBD1, PGBD2, PGBD3, PGBD4, PGD, PGGHG,
PGGT1B, PGK1, PGLS, PGM2, PGM2L1, PGM3, PGP, PGPEP1, PGR, PGRMC1, PGRMC2, PGS1, PHACTR1, PHACTR2, PHACTR4, PHAF1, PHAX, PHB1, PHB2, PHC2, PHC3, PHETA1, PHF1, PHF10, PHF12,
PHF13, PHF14, PHF19, PHF2, PHF20, PHF20L1, PHF21A, PHF23, PHF3, PHF5A, PHF6, PHF7, PHGDH, PHIP, PHKA1, PHKA2, PHKB, PHKG2, PHLDA1, PHLDA2, PHLDB1, PHLDB2, PHLPP1, PHOSPHO2, PHPT1,
PHRF1, PHTF1, PHTF2, PHYH, PHYHIP, PHYKPL, PI4K2A, PI4K2B, PI4KB, PIAS1, PIAS2, PIAS4, PIBF1, PICALM, PID1, PIDD1, PIERCE1, PIERCE2, PIEZO1, PIEZO2, PIF1, PIGA, PIGB, PIGBOS1, PIGC,
PIGF, PIGG, PIGH, PIGK, PIGL, PIGM, PIGN, PIGO, PIGP, PIGT, PIGU, PIGV, PIGW, PIGX, PIGY, PIGZ, PIH1D1, PIH1D2, PIK3AP1, PIK3C2A, PIK3C2B, PIK3C3, PIK3CA, PIK3CB, PIK3CG,
PIK3IP1, PIK3R1, PIK3R2, PIK3R3, PIK3R4, PIK3R5, PIK3R6, PIKFYVE, PILRB, PIM1, PIM2, PIM3, PIMREG, PIN1, PIN4, PINK1, PINLYP, PINX1, PIP4K2A, PIP4K2B, PIP4K2C, PIP4P1, PIP4P2, PIP5K1A, PIP5K1B,
PIP5K1C, PIPOX, PISD, PITHD1, PITPNA, PITPNB, PITPNM1, PITRM1, PITX1, PITX3, PIWIL4, PJA2, PJVK, PKD1, PKD2L2, PKHD1L1, PKIB, PKIG, PKLR, PKM, PKMYT1, PKN1, PKN2, PKN3, PKNOX1,
PKP4, PLA1A, PLA2G12A, PLA2G4B, PLA2G6, PLAA, PLAG1, PLAGL1, PLAGL2, PLAT, PLAU, PLAUR, PLBD1, PLBD2, PLCB2, PLCB3, PLCD1, PLCG1, PLCL1, PLCXD1, PLD1, PLD3, PLD6, PLEC, PLEK,
PLEK2, PLEKHA1, PLEKHA2, PLEKHA3, PLEKHA4, PLEKHA5, PLEKHA8, PLEKHB2, PLEKHF1, PLEKHF2, PLEKHG2, PLEKHG4, PLEKHG5, PLEKHH1, PLEKHH3, PLEKHJ1, PLEKHM2, PLEKHM3, PLEKHO2, PLGRKT, PLIN2, PLIN3, PLK3, PLK4, PLOD1,
PLOD2, PLOD3, PLP2, PLPBP, PLPP4, PLPP5, PLPP6, PLPPR3, PLRG1, PLS1, PLS3, PLSCR1, PLSCR2, PLSCR3, PLTP, PLXNA3, PLXNB2, PLXND1, PMAIP1, PMEL, PMEPA1, PMF1, PML, PMM1, PMM2,
PMP22, PMPCA, PMPCB, PMS1, PMS2, PMVK, PNCK, PNISR, PNKD, PNKP, PNMA1, PNMA8A, PNMT, PNN, PNO1, PNOC, PNP, PNPLA4, PNPLA7, PNPLA8, PNPO, PNPT1, PNRC1, PNRC2, POC1A,
POC1B, POC1B-GALNT4, POC5, PODNL1, POFUT1, POFUT2, POFUT3, POFUT4, POGK, POGLUT1, POGLUT2, POGLUT3, POGZ, POLA1, POLA2, POLB, POLD1, POLD2, POLD3, POLD4, POLDIP2, POLDIP3, POLE, POLE2, POLE3,
POLE4, POLG, POLG2, POLH, POLI, POLK, POLL, POLM, POLN, POLQ, POLR1A, POLR1B, POLR1C, POLR1D, POLR1E, POLR1F, POLR1G, POLR1H, POLR2A, POLR2B, POLR2C, POLR2D, POLR2E, POLR2F, POLR2G,
POLR2H, POLR2I, POLR2J, POLR2K, POLR2L, POLR2M, POLR3A, POLR3B, POLR3C, POLR3D, POLR3E, POLR3F, POLR3GL, POLR3H, POLR3K, POLRMT, POM121, POM121C, POMGNT1, POMK, POMP, POMT1, POMT2, POMZP3, PON2,
POP1, POP4, POP5, POP7, POR, PORCN, POT1, POU2AF1, POU2F1, POU2F3, POU4F1, POU6F1, PPA1, PPA2, PPAN, PPARD, PPARGC1B, PPAT, PPCDC, PPCS, PPDPF, PPFIA1, PPFIA3, PPFIA4, PPFIBP1,
PPFIBP2, PPHLN1, PPIA, PPIB, PPID, PPIE, PPIF, PPIG, PPIH, PPIL1, PPIL2, PPIL3, PPIL4, PPIL6, PPIP5K2, PPM1A, PPM1B, PPM1D, PPM1E, PPM1F, PPM1G, PPM1H, PPM1K, PPM1L, PPM1N,
PPME1, PPOX, PPP1CA, PPP1CB, PPP1CC, PPP1R10, PPP1R11, PPP1R12A, PPP1R12B, PPP1R12C, PPP1R13L, PPP1R14A, PPP1R14B, PPP1R15A, PPP1R15B, PPP1R16A, PPP1R16B, PPP1R18, PPP1R2, PPP1R21, PPP1R26, PPP1R35, PPP1R3C, PPP1R3D, PPP1R3E,
PPP1R3F, PPP1R42, PPP1R7, PPP1R8, PPP1R9B, PPP2CA, PPP2CB, PPP2R1A, PPP2R1B, PPP2R2A, PPP2R2D, PPP2R3B, PPP2R3C, PPP2R5A, PPP2R5B, PPP2R5C, PPP2R5D, PPP2R5E, PPP3CB, PPP3CC, PPP3R1, PPP4C, PPP4R1, PPP4R2, PPP4R3A,
PPP4R3B, PPP5C, PPP5D1P, PPP6C, PPP6R1, PPP6R2, PPP6R3, PPRC1, PPT1, PPT2, PPTC7, PPWD1, PQBP1, PRADC1, PRAG1, PRAME, PRC1, PRCC, PRCP, PRDM10, PRDM11, PRDM15, PRDM2, PRDM4, PRDX1,
PRDX2, PRDX3, PRDX5, PRDX6, PREB, PRELID1, PRELID2, PRELID3A, PRELID3B, PREP, PREPL, PREX1, PRH1, PRICKLE3, PRICKLE4, PRIM1, PRIM2, PRIMPOL, PRKAA1, PRKAB1, PRKAB2, PRKACB, PRKAG1, PRKAG2, PRKAR1A,
PRKAR2A, PRKAR2B, PRKCA, PRKCB, PRKCE, PRKCG, PRKCH, PRKCI, PRKCQ, PRKCSH, PRKD2, PRKD3, PRKDC, PRKN, PRKRA, PRKRIP1, PRKX, PRMT1, PRMT2, PRMT2IP, PRMT3, PRMT5, PRMT6, PRMT7, PRMT9,
PRNP, PROCA1, PROKR1, PRORP, PROS1, PROSER1, PROSER2, PROSER3, PRP4K, PRPF18, PRPF19, PRPF3, PRPF31, PRPF38A, PRPF38B, PRPF39, PRPF4, PRPF40A, PRPF40B, PRPF6, PRPF8, PRPS1, PRPS2, PRPSAP1, PRPSAP2,
PRR11, PRR12, PRR13, PRR14, PRR14L, PRR18, PRR22, PRR3, PRR4, PRR5L, PRR7, PRRC1, PRRC2A, PRRC2B, PRRC2C, PRRG1, PRRG2, PRRT1, PRRT2, PRSS21, PRSS22, PRSS27, PRTFDC1, PRUNE1, PRUNE2,
PRXL2B, PRXL2C, PSAP, PSAT1, PSCA, PSD, PSD4, PSEN1, PSENEN, PSIP1, PSKH1, PSMA1, PSMA2, PSMA3, PSMA4, PSMA5, PSMA6, PSMA7, PSMB1, PSMB10, PSMB2, PSMB3, PSMB4, PSMB5, PSMB6,
PSMB7, PSMB8, PSMB9, PSMC1, PSMC2, PSMC3, PSMC3IP, PSMC4, PSMC5, PSMC6, PSMD1, PSMD10, PSMD11, PSMD12, PSMD13, PSMD14, PSMD2, PSMD3, PSMD4, PSMD5, PSMD6, PSMD7, PSMD8, PSMD9, PSME1,
PSME2, PSME3, PSME3IP1, PSME4, PSMF1, PSMG1, PSMG2, PSMG3, PSMG4, PSPC1, PSPH, PSRC1, PSTK, PSTPIP1, PSTPIP2, PTAR1, PTBP1, PTBP2, PTBP3, PTCD1, PTCD2, PTCD3, PTDSS1, PTDSS2, PTEN,
PTER, PTGER3, PTGES2, PTGES3, PTGES3L, PTGFRN, PTGR1, PTGR2, PTGR3, PTGS2, PTH1R, PTK2, PTK2B, PTMA, PTOV1, PTP4A1, PTP4A2, PTP4A3, PTPA, PTPDC1, PTPMT1, PTPN1, PTPN11, PTPN12, PTPN13,
PTPN14, PTPN18, PTPN22, PTPN23, PTPN4, PTPN6, PTPN7, PTPN9, PTPRA, PTPRC, PTPRCAP, PTPRG, PTPRH, PTPRJ, PTPRN, PTPRS, PTRH1, PTRH2, PTRHD1, PTS, PTTG1, PTTG1IP, PUDP, PUF60, PUM1,
PUM2, PUM3, PURA, PURB, PURG, PUS1, PUS10, PUS3, PUS7, PUS7L, PUSL1, PVR, PWP1, PWWP2A, PWWP3A, PXDC1, PXK, PXMP2, PXMP4, PXN, PXT1, PXYLP1, PYCR2, PYCR3, PYGB,
PYGL, PYGM, PYGO2, PYM1, PYROXD1, PYROXD2, PYURF, QARS1, QDPR, QKI, QNG1, QPCTL, QPRT, QRICH1, QRSL1, QSER1, QSOX1, QSOX2, QTGAL, QTMAN, QTRT1, R3HCC1, R3HCC1L, R3HDM1, R3HDM2,
R3HDM4, RAB10, RAB11A, RAB11B, RAB11FIP1, RAB11FIP2, RAB11FIP3, RAB11FIP4, RAB11FIP5, RAB12, RAB13, RAB14, RAB18, RAB1A, RAB1B, RAB20, RAB21, RAB22A, RAB23, RAB24, RAB27A, RAB28, RAB29, RAB2A, RAB2B,
RAB30, RAB31, RAB32, RAB33A, RAB33B, RAB34, RAB35, RAB3A, RAB3C, RAB3D, RAB3GAP1, RAB3GAP2, RAB40C, RAB4A, RAB4B, RAB5A, RAB5B, RAB5C, RAB5IF, RAB6A, RAB7A, RAB8A, RAB8B, RAB9A, RABEP1,
RABEP2, RABEPK, RABGAP1, RABGAP1L, RABGEF1, RABGGTA, RABGGTB, RABIF, RABL2A, RABL3, RABL6, RAC1, RAC2, RAC3, RACGAP1, RACK1, RAD1, RAD17, RAD18, RAD21, RAD21L1, RAD23A, RAD23B, RAD50, RAD51,
RAD51AP1, RAD51AP2, RAD51B, RAD51C, RAD51D, RAD52, RAD54B, RAD54L, RAD9A, RAD9B, RAE1, RAF1, RAG1, RAI1, RAI14, RALA, RALB, RALBP1, RALGAPA1, RALGAPB, RALGDS, RALY, RAMAC, RAN, RANBP1,
RANBP10, RANBP2, RANBP3, RANBP6, RANBP9, RANGAP1, RANGRF, RAP1B, RAP1GAP, RAP1GDS1, RAP2A, RAP2B, RAP2C, RAPGEF2, RAPGEF3, RAPGEF6, RARA, RARB, RARG, RARS1, RARS2, RASA1, RASA2, RASA3, RASAL2,
RASD1, RASGEF1A, RASGRP2, RASGRP4, RASIP1, RASL11B, RASSF1, RASSF3, RASSF4, RASSF5, RASSF7, RAVER1, RB1, RB1CC1, RBAK, RBAK-RBAKDN, RBBP4, RBBP5, RBBP6, RBBP7, RBBP8, RBBP9, RBCK1, RBFA, RBFOX2,
RBIS, RBKS, RBL1, RBL2, RBM10, RBM12, RBM12B, RBM14, RBM15, RBM15B, RBM17, RBM18, RBM19, RBM20, RBM22, RBM23, RBM25, RBM26, RBM27, RBM28, RBM3, RBM33, RBM34, RBM38, RBM39,
RBM4, RBM41, RBM42, RBM43, RBM45, RBM47, RBM48, RBM4B, RBM5, RBM6, RBM7, RBM8A, RBMX, RBMX2, RBMXL1, RBP5, RBPJ, RBSN, RBX1, RC3H1, RC3H2, RCAN1, RCAN3, RCBTB1, RCBTB2,
RCC1, RCC1L, RCC2, RCCD1, RCE1, RCHY1, RCL1, RCN2, RCOR1, RCOR2, RCOR3, RCSD1, RDH10, RDH11, RDH13, RDH14, RDM1, RDX, REC8, RECQL, RECQL4, RECQL5, REDIC1, REEP3, REEP4,
REEP5, REEP6, REL, RELA, RELB, RELCH, RELL1, RELL2, RELN, RELT, REPIN1, REPS1, RER1, RERE, RERG, RESF1, REST, RETREG2, RETREG3, RETSAT, REV1, REV3L, REX1BD, REXO1, REXO2

Transcription factor: SMAD5 (SMAD family member 5)
